Factor: E(spl)m5-HLH (Enhancer of split m5, helix-loop-helix)
Species: Drosophila melanogaster
Database: GTRD 18.06
Method: at least one ChIP-seq meta-cluster of the factor in the promoter, -1000 to +100 bp from the transcription start site

Bound genes (66):
- Alg3 (ALG3, alpha-1,3- mannosyltransferase)
- aralar1 (aralar1)
- asRNA:CR44512 (antisense RNA:CR44512)
- asRNA:CR46005 (antisense RNA:CR46005)
- BCAS2 (BCAS2)
- CG11961 (uncharacterized protein)
- CG1275 (uncharacterized protein)
- CG13531 (uncharacterized protein)
- CG14100 (uncharacterized protein)
- CG1635 (uncharacterized protein)
- CG31886 (uncharacterized protein)
- CG42699 (uncharacterized protein)
- CG4766 (uncharacterized protein)
- CG5335 (uncharacterized protein)
- CG5611 (uncharacterized protein)
- CG5823 (uncharacterized protein)
- CG5973 (uncharacterized protein)
- Corp (Companion of reaper)
- cpo (couch potato)
- E(spl)m8-HLH (Enhancer of split m8, helix-loop-helix)
- eEF1gamma (eukaryotic translation elongation factor 1 gamma)
- eg (eagle)
- eIF2Bbeta (eukaryotic translation initiation factor 2B subunit beta)
- Elp5 (Elongator complex protein 5)
- fkh (fork head)
- Hr3 (Hormone receptor 3)
- Hsc70-3 (Heat shock protein 70 cognate 3)
- InR (Insulin-like receptor)
- jp (junctophilin)
- l(1)G0320 (lethal (1) G0320)
- lncRNA:CR31044 (long non-coding RNA::CR31044)
- lncRNA:CR31840 (long non-coding RNA:CR31840)
- lncRNA:CR42794 (long non-coding RNA:CR42794)
- lncRNA:CR43126 (long non-coding RNA:CR43126)
- lncRNA:CR43859 (long non-coding RNA:CR43859)
- lncRNA:CR44446 (long non-coding RNA:CR44446)
- lncRNA:CR44498 (long non-coding RNA:CR44498)
- lncRNA:CR44810 (long non-coding RNA:CR44810)
- lncRNA:CR45265 (long non-coding RNA:CR45265)
- lncRNA:CR45588 (long non-coding RNA:CR45588)
- Mad (Mothers against dpp)
- MAPk-Ak2 (MAP kinase activated protein-kinase-2)
- mars (mars)
- mir-4962 (mir-4962 stem loop)
- moody (moody)
- Mtl (Mig-2-like)
- Obp99b (Odorant-binding protein 99b)
- org-1 (optomotor-blind-related-gene-1)
- P5cr-2 (Pyrroline-5-carboxylate reductase-like 2)
- ph-p (polyhomeotic proximal)
- PKD (Protein Kinase D)
- Ptpmeg2 (Protein tyrosine phosphatase Meg2)
- Regnase-1 (Regnase 1)
- RluA-1 (RluA pseudouridine synthase 1)
- RpL23 (Ribosomal protein L23)
- RpL4 (Ribosomal protein L4)
- RpS28b (Ribosomal protein S28b)
- Shrm (Shroom)
- sna (snail)
- sp3 (spermathreecae)
- Spn (Spinophilin)
- Ten-a (Tenascin accessory)
- Toll-7 (Toll-7)
- tRNA:Tyr-GTA-1-3 (transfer RNA:Tyrosine-GTA 1-3)
- Ugalt (UDP-galactose transporter)
- unc-5 (unc-5)
